# Pre-Eclampsia

Organism: Homo sapiens
Source: DisGeNET, curated associations
Class: Pathologic Function

Associated genes (16):
- NOS3 (nitric oxide synthase 3): score 0.68; CTD; 0 papers
- STOX1 (storkhead box 1): score 0.61; CTD, ORPHANET; 1 papers
- FLT1 (fms related receptor tyrosine kinase 1): score 0.60; CTD, ORPHANET; 2 papers
- CORIN (corin, serine peptidase): score 0.60; CTD, ORPHANET; 1 papers
- AGT (angiotensinogen): score 0.35; CTD; 1 papers
- ACE (angiotensin I converting enzyme): score 0.34; CTD; 1 papers
- SERPINE1 (serpin family E member 1): score 0.33; CTD; 1 papers
- EDN1 (endothelin 1): score 0.32; CTD; 1 papers
- EPHX1 (epoxide hydrolase 1): score 0.32; CTD; 2 papers
- CP (ceruloplasmin): score 0.31; CTD; 1 papers
- INHBA (inhibin subunit beta A): score 0.31; CTD; 1 papers
- ANXA5 (annexin A5): score 0.30; CTD; 1 papers
- HMOX1 (heme oxygenase 1): score 0.30; CTD; 1 papers
- SCNN1A (sodium channel epithelial 1 subunit alpha): score 0.30; CTD; 1 papers
- ARHGAP45 (Rho GTPase activating protein 45): score 0.30; CTD; 1 papers
- DDAH2 (DDAH family member 2, ADMA-independent): score 0.30; CTD; 1 papers

UMLS: C0032914
